# Endothelial cell:Fetal Liver

Organism: Homo sapiens
Source: Enrichr library CellMarker Augmented 2021
Set type: marker genes of a cell type
Resource: http://biocc.hrbmu.edu.cn/CellMarker/

Genes (99):
- A2M (alpha-2-macroglobulin)
- ABCA6 (ATP binding cassette subfamily A member 6)
- ABCA8 (ATP binding cassette subfamily A member 8)
- ABCA9 (ATP binding cassette subfamily A member 9)
- ACVRL1 (activin A receptor like type 1)
- ADAMTS4 (ADAM metallopeptidase with thrombospondin type 1 motif 4)
- ADCY4 (adenylate cyclase 4)
- ADGRF5 (adhesion G protein-coupled receptor F5)
- ADGRL4 (adhesion G protein-coupled receptor L4)
- ANGPT2 (angiopoietin 2)
- APLNR (apelin receptor)
- ARHGAP31 (Rho GTPase activating protein 31)
- ARHGEF15 (Rho guanine nucleotide exchange factor 15)
- BCL6B (BCL6B transcription repressor)
- C1QA (complement C1q A chain)
- C1QB (complement C1q B chain)
- C1QC (complement C1q C chain)
- CACNA1C (calcium voltage-gated channel subunit alpha1 C)
- CALCRL (calcitonin receptor like receptor)
- CD200 (CD200 molecule)
- CD34 (CD34 molecule)
- CD93 (CD93 molecule)
- CDH5 (cadherin 5)
- CLEC14A (C-type lectin domain containing 14A)
- CLEC1A (C-type lectin domain family 1 member A)
- COL1A2 (collagen type I alpha 2 chain)
- COLEC12 (collectin subfamily member 12)
- CPXM2 (carboxypeptidase X, M14 family member 2)
- CXCL12 (C-X-C motif chemokine ligand 12)
- CYYR1 (cysteine and tyrosine rich 1)
- DAAM2 (dishevelled associated activator of morphogenesis 2)
- DCN (decorin)
- ECSCR (endothelial cell surface expressed chemotaxis and apoptosis regulator)
- EDNRB (endothelin receptor type B)
- ELMO1 (engulfment and cell motility 1)
- EMCN (endomucin)
- ENPP2 (ectonucleotide pyrophosphatase/phosphodiesterase 2)
- EPB41L3 (erythrocyte membrane protein band 4.1 like 3)
- ERG (ETS transcription factor ERG)
- FAM162B (family with sequence similarity 162 member B)
- FGD5 (FYVE, RhoGEF and PH domain containing 5)
- FHL5 (four and a half LIM domains 5)
- FILIP1 (filamin A interacting protein 1)
- FLT1 (fms related receptor tyrosine kinase 1)
- GIMAP4 (GTPase, IMAP family member 4)
- GIMAP8 (GTPase, IMAP family member 8)
- GJA4 (gap junction protein alpha 4)
- GJA5 (gap junction protein alpha 5)
- GPIHBP1 (glycosylphosphatidylinositol anchored high density lipoprotein binding protein 1)
- GPR4 (G protein-coupled receptor 4)
- HECW2 (HECT, C2 and WW domain containing E3 ubiquitin protein ligase 2)
- HIF3A (hypoxia inducible factor 3 subunit alpha)
- ITGA8 (integrin subunit alpha 8)
- ITGA9 (integrin subunit alpha 9)
- ITIH5 (inter-alpha-trypsin inhibitor heavy chain 5)
- KDR (kinase insert domain receptor)
- LDB2 (LIM domain binding 2)
- LRRC32 (leucine rich repeat containing 32)
- LYVE1 (lymphatic vessel endothelial hyaluronan receptor 1)
- MMRN2 (multimerin 2)
- MRC1 (mannose receptor C-type 1)
- MYCT1 (MYC target 1)
- MYH11 (myosin heavy chain 11)
- NOTCH4 (notch receptor 4)
- PDGFRA (platelet derived growth factor receptor alpha)
- PEAK1 (pseudopodium enriched atypical kinase 1)
- PECAM1 (platelet and endothelial cell adhesion molecule 1)
- PLA2G4C (phospholipase A2 group IVC)
- PLN (phospholamban)
- PLVAP (plasmalemma vesicle associated protein)
- PPP1R16B (protein phosphatase 1 regulatory subunit 16B)
- PRELP (proline and arginine rich end leucine rich repeat protein)
- PREX2 (phosphatidylinositol-3,4,5-trisphosphate dependent Rac exchange factor 2)
- RAMP3 (receptor activity modifying protein 3)
- RASGRP3 (RAS guanyl releasing protein 3)
- RASL12 (RAS like family 12)
- RGS5 (regulator of G protein signaling 5)
- RHOJ (ras homolog family member J)
- RNASE1 (ribonuclease A family member 1, pancreatic)
- RUNX1T1 (RUNX1 partner transcriptional co-repressor 1)
- S1PR1 (sphingosine-1-phosphate receptor 1)
- SELE (selectin E)
- SGIP1 (SH3GL interacting endocytic adaptor 1)
- SHE (Src homology 2 domain containing E)
- SHROOM4 (shroom family member 4)
- SLCO2B1 (solute carrier organic anion transporter family member 2B1)
- SORBS1 (sorbin and SH3 domain containing 1)
- SOX17 (SRY-box transcription factor 17)
- SPARCL1 (SPARC like 1)
- ST6GALNAC3 (ST6 N-acetylgalactosaminide alpha-2,6-sialyltransferase 3)
- STAB1 (stabilin 1)
- SYNPO2 (synaptopodin 2)
- TCF4 (transcription factor 4)
- TDRD10 (tudor domain containing 10)
- TEK (TEK receptor tyrosine kinase)
- TIE1 (tyrosine kinase with immunoglobulin like and EGF like domains 1)
- VSTM4 (V-set and transmembrane domain containing 4)
- VWF (von Willebrand factor)
- ZNF366 (zinc finger protein 366)
